astrocyte differentiation
Homo sapiens, Gene Ontology annotations

The process in which a relatively unspecialized cell acquires the specialized features of an astrocyte. An astrocyte is the most abundant type of glial cell. Astrocytes provide support for neurons and regulate the environment in which they function.

Identifier: GO:0048708
Parent terms: is a glial cell differentiation; part of central nervous system development
Child terms with annotated genes: astrocyte development (21); forebrain astrocyte differentiation (1)
Aspect: biological process
Evidence codes: IEA electronic annotation; IMP mutant phenotype; ISS sequence or structural similarity

Genes annotated directly (3):
- STAT3 (signal transducer and activator of transcription 3): involved in, ISS
- HES5 (hes family bHLH transcription factor 5): involved in, ISS; IEA
- EIF2B5 (eukaryotic translation initiation factor 2B subunit epsilon): involved in, IMP PMID:15723074

Genes annotated directly: involved in, IEA (6):
NOTCH1, NR3C1, CUL4B, EOMES, S100B, VPS54

Further genes annotated to more specific terms (20):
GRN, IFNG, ADORA2A, TNFRSF1A, AGER, TNF, CDK6, IFNGR1, C5AR1, PSEN1, MAPT, DLL1, C1QA, NF1, APP, S100A9, FPR2, CNTF, LRP1, TREM2
